tissue resident mucosal type mast cell, lung
Homo sapiens, Human Reference Atlas ASCT+B tables

Located in: immune system of respiratory tract
Organ: lung

Gene markers (6):
TPSAB1 SLC18A2 RGS13 MS4A2 TPSB2 KIT

Protein markers (3):
- KIT (KIT proto-oncogene, receptor tyrosine kinase)
- PTPRC (protein tyrosine phosphatase receptor type C)
- TPSAB1 (tryptase alpha/beta 1)
